Organism: Sus scrofa
Source: Gene Ontology annotations
Aspect: molecular function
Evidence codes: IBA biological aspect of ancestor; IEA electronic annotation

Genes annotated directly (3):
- ACVR2A: contributes to, IEA | enables, IBA; IEA
- ACVR1B: contributes to, IEA | enables, IEA
- FSTL3 (follistatin like 3): enables, IEA

Genes annotated directly: enables, IBA (4):
- ACVR2B
- TGFBR1 (transforming growth factor beta receptor 1)
- FST (follistatin)
- TGFBR2 (transforming growth factor beta receptor 2)

GO term: activin binding
Binding to activin, a dimer of inhibin-beta subunits.
Identifier: GO:0048185
Parent terms: is a protein-containing complex binding
